cardiac muscle thin filament assembly (GO:0071691)
Mus musculus, miEAA, GO Annotations indirect mature

microRNAs (2):
mmu-miR-3095-3p, mmu-miR-1951
